# SAFB

Organism: Homo sapiens
Source: miEAA, NPInter precursor

microRNAs (2):
hsa-mir-107 hsa-mir-222
